Organism: Homo sapiens
Source: Gene Ontology annotations
Aspect: biological process
Evidence codes: IBA biological aspect of ancestor; IEA electronic annotation; IMP mutant phenotype; NAS non-traceable author statement; TAS traceable author statement

Genes annotated directly (3):
- AMT (aminomethyltransferase): involved in, IMP PMID:16051266; IBA
- GCSH: involved in, TAS PMID:1671321; IEA; IBA
- GLDC (glycine decarboxylase): involved in, NAS PMID:24467211; IBA

Complexes and other annotated entities (1):
- Mitochondrial glycine dehydrogenase complex: involved in, NAS PMID:24467211

GO term: glycine decarboxylation via glycine cleavage system
The chemical reactions and pathways resulting in the breakdown of glycine by oxidative cleavage to carbon dioxide, ammonia, and a methylene group, mediated by enzymes of the glycine cleavage complex.
Identifier: GO:0019464
Parent terms: is a glycine catabolic process
